Organism: Danio rerio
Source: Alliance of Genome Resources disease annotations
Evidence codes: IEA electronic annotation

Associated genes (3):
- lyst (lysosomal trafficking regulator): implicated via orthology, IEA based on BPH1 (Sce), LYST (Hsa), Lyst (Mmu), Lyst (Rno), mv (Dme)
- wdfy3 (WD repeat and FYVE domain containing 3): implicated via orthology, IEA based on BPH1 (Sce)
- wdfy4 (WDFY family member 4): implicated via orthology, IEA based on BPH1 (Sce)

Disease: Chediak-Higashi syndrome
A syndrome characterized by oculocutaneous albinism, immune deficiency, coagulation deficiency and neuropathy and that has material basis in homozygous or compound heterozygous mutation in the lysosomal trafficking regulator gene (LYST) on chromosome 1q42.
Identifier: DOID:2935
Synonyms: Chediak - Steinbrinck anomaly; Chediak-Steinbrinck-Higashi syndrome; CHS; Chédiak-Higashi syndrome; neutropenia and hyperlymphocytosis with large granular lymphocytes; oculocutaneous albinism with leukocyte defect
Parent terms: is a autosomal recessive disease; is a phagocyte bactericidal dysfunction; is a Syndromic Oculocutaneous Albinism; is a Hereditary Autoinflammatory Diseases
